Disease: Meier-Gorlin syndrome 2
Species: Saccharomyces cerevisiae S288C
Database: Alliance of Genome Resources disease annotations
Description: A Meier-Gorlin syndrome that has material basis in homozygous or compound heterozygous mutation in the ORC4 gene on chromosome 2q23.
Identifier: DOID:0080513
Synonyms: MGORS2; ORC4-related condition; ORC4-RELATED DISORDERS
Parent terms: is a autosomal recessive disease; is a Meier-Gorlin syndrome
Evidence codes: IEA electronic annotation

Associated genes (1):
- ORC4 (origin recognition complex subunit 4): implicated via orthology, IEA based on ORC4 (Hsa), Orc4 (Dme)
